Hippo signaling pathway
Mus musculus, miEAA, KEGG mature

microRNAs (269):
mmu-let-7a-5p, mmu-let-7b-5p, mmu-let-7c-5p, mmu-let-7d-5p, mmu-let-7e-5p, mmu-let-7f-5p, mmu-let-7g-5p, mmu-let-7i-5p, mmu-miR-106a-5p, mmu-miR-106b-5p, mmu-miR-10a-5p, mmu-miR-10b-5p, mmu-miR-1192, mmu-miR-1195, mmu-miR-1199-5p, mmu-miR-122-5p, mmu-miR-124-3p, mmu-miR-124-5p, mmu-miR-125a-5p, mmu-miR-125b-2-3p, mmu-miR-125b-5p, mmu-miR-126a-3p, mmu-miR-128-3p, mmu-miR-129-1-3p, mmu-miR-129-2-3p,
mmu-miR-129-5p, mmu-miR-130b-3p, mmu-miR-133a-3p, mmu-miR-134-5p, mmu-miR-136-5p, mmu-miR-138-5p, mmu-miR-139-5p, mmu-miR-140-3p, mmu-miR-140-5p, mmu-miR-141-3p, mmu-miR-142a-5p, mmu-miR-143-5p, mmu-miR-145a-5p, mmu-miR-146a-5p, mmu-miR-146b-5p, mmu-miR-148a-3p, mmu-miR-149-5p, mmu-miR-150-5p, mmu-miR-154-5p, mmu-miR-155-5p, mmu-miR-15a-5p, mmu-miR-16-5p, mmu-miR-17-5p, mmu-miR-181a-5p, mmu-miR-181b-5p,
mmu-miR-183-5p, mmu-miR-184-3p, mmu-miR-185-5p, mmu-miR-188-3p, mmu-miR-1894-3p, mmu-miR-1894-5p, mmu-miR-1896, mmu-miR-1897-5p, mmu-miR-18a-5p, mmu-miR-18b-5p, mmu-miR-1912-3p, mmu-miR-1927, mmu-miR-194-5p, mmu-miR-1941-3p, mmu-miR-1943-5p, mmu-miR-1948-3p, mmu-miR-1950, mmu-miR-1958, mmu-miR-195a-5p, mmu-miR-1961, mmu-miR-196a-5p, mmu-miR-196b-5p, mmu-miR-1970, mmu-miR-1971, mmu-miR-1981-5p,
mmu-miR-199a-3p, mmu-miR-199a-5p, mmu-miR-19a-3p, mmu-miR-19b-3p, mmu-miR-1a-3p, mmu-miR-1b-5p, mmu-miR-200a-3p, mmu-miR-200c-3p, mmu-miR-202-3p, mmu-miR-203-5p, mmu-miR-204-5p, mmu-miR-205-5p, mmu-miR-206-3p, mmu-miR-208a-3p, mmu-miR-208a-5p, mmu-miR-208b-3p, mmu-miR-20a-5p, mmu-miR-20b-5p, mmu-miR-210-3p, mmu-miR-211-5p, mmu-miR-2136, mmu-miR-214-3p, mmu-miR-21a-5p, mmu-miR-22-3p, mmu-miR-223-3p,
mmu-miR-224-5p, mmu-miR-23a-3p, mmu-miR-23b-3p, mmu-miR-23b-5p, mmu-miR-24-3p, mmu-miR-26a-1-3p, mmu-miR-26a-5p, mmu-miR-26b-5p, mmu-miR-27a-3p, mmu-miR-27b-3p, mmu-miR-290a-5p, mmu-miR-292a-5p, mmu-miR-297a-5p, mmu-miR-297b-3p, mmu-miR-298-5p, mmu-miR-29b-2-5p, mmu-miR-29b-3p, mmu-miR-301b-3p, mmu-miR-302a-3p, mmu-miR-3057-3p, mmu-miR-3059-5p, mmu-miR-3064-5p, mmu-miR-3065-5p, mmu-miR-3071-5p, mmu-miR-3072-3p,
mmu-miR-3073a-5p, mmu-miR-3078-5p, mmu-miR-3082-5p, mmu-miR-3085-3p, mmu-miR-3089-5p, mmu-miR-3095-5p, mmu-miR-30a-5p, mmu-miR-30b-5p, mmu-miR-30c-5p, mmu-miR-30d-5p, mmu-miR-30e-5p, mmu-miR-31-5p, mmu-miR-3103-3p, mmu-miR-3106-5p, mmu-miR-3113-5p, mmu-miR-320-3p, mmu-miR-323-3p, mmu-miR-324-3p, mmu-miR-329-3p, mmu-miR-331-3p, mmu-miR-335-3p, mmu-miR-339-5p, mmu-miR-340-5p, mmu-miR-342-3p, mmu-miR-343,
mmu-miR-344-3p, mmu-miR-344d-3p, mmu-miR-344e-3p, mmu-miR-344f-5p, mmu-miR-3470b, mmu-miR-3471, mmu-miR-3473a, mmu-miR-3473c, mmu-miR-3473d, mmu-miR-34a-5p, mmu-miR-34b-5p, mmu-miR-34c-5p, mmu-miR-362-3p, mmu-miR-362-5p, mmu-miR-363-5p, mmu-miR-369-3p, mmu-miR-370-3p, mmu-miR-374b-5p, mmu-miR-374c-5p, mmu-miR-375-3p, mmu-miR-376c-3p, mmu-miR-377-3p, mmu-miR-378b, mmu-miR-384-5p, mmu-miR-3966,
mmu-miR-410-3p, mmu-miR-425-5p, mmu-miR-434-3p, mmu-miR-448-3p, mmu-miR-449a-5p, mmu-miR-449b, mmu-miR-449c-5p, mmu-miR-451a, mmu-miR-452-3p, mmu-miR-466a-3p, mmu-miR-466b-3p, mmu-miR-466c-3p, mmu-miR-466d-3p, mmu-miR-466d-5p, mmu-miR-466e-3p, mmu-miR-466f-3p, mmu-miR-466g, mmu-miR-466h-5p, mmu-miR-466i-3p, mmu-miR-466i-5p, mmu-miR-466j, mmu-miR-466k, mmu-miR-466l-3p, mmu-miR-466l-5p, mmu-miR-466m-3p,
mmu-miR-466m-5p, mmu-miR-466n-3p, mmu-miR-466n-5p, mmu-miR-466o-3p, mmu-miR-466p-3p, mmu-miR-466q, mmu-miR-467f, mmu-miR-467g, mmu-miR-491-5p, mmu-miR-495-3p, mmu-miR-497a-5p, mmu-miR-497b, mmu-miR-499-5p, mmu-miR-501-5p, mmu-miR-503-5p, mmu-miR-5101, mmu-miR-511-3p, mmu-miR-5110, mmu-miR-5113, mmu-miR-5119, mmu-miR-5125, mmu-miR-5127, mmu-miR-5135, mmu-miR-532-3p, mmu-miR-540-3p,
mmu-miR-541-5p, mmu-miR-544-5p, mmu-miR-546, mmu-miR-574-5p, mmu-miR-590-3p, mmu-miR-599, mmu-miR-654-3p, mmu-miR-665-3p, mmu-miR-669c-3p, mmu-miR-669e-5p, mmu-miR-669f-3p, mmu-miR-669h-3p, mmu-miR-669i, mmu-miR-669j, mmu-miR-669k-3p, mmu-miR-669m-3p, mmu-miR-669m-5p, mmu-miR-673-5p, mmu-miR-674-5p, mmu-miR-675-3p, mmu-miR-680, mmu-miR-687, mmu-miR-690, mmu-miR-692, mmu-miR-703,
mmu-miR-706, mmu-miR-709, mmu-miR-741-3p, mmu-miR-742-3p, mmu-miR-758-3p, mmu-miR-759, mmu-miR-761, mmu-miR-7b-5p, mmu-miR-804, mmu-miR-875-3p, mmu-miR-876-5p, mmu-miR-877-3p, mmu-miR-880-3p, mmu-miR-881-3p, mmu-miR-882, mmu-miR-883b-5p, mmu-miR-9-5p, mmu-miR-93-5p, mmu-miR-98-5p
